# PIWIL4

Organism: Homo sapiens
Source: miEAA, miRTarBase mature

microRNAs (3):
hsa-miR-19b-3p, hsa-miR-124-3p, hsa-miR-335-5p
